# membraneless organelle assembly

Organism: Danio rerio
Source: Gene Ontology annotations
Aspect: biological process
Evidence codes: ISS sequence or structural similarity

The aggregation, arrangement and bonding together of a set of components to form a non-membrane-bounded organelle.

Genes annotated directly (2):
- alkbh5 (alkB homolog 5, RNA demethylase): involved in, ISS
- fxr1 (FMR1 autosomal homolog 1): involved in, ISS

Further genes annotated to more specific terms (168):
abraxas1, abraxas2, ache, actn2b, adprhl1, arhgef10, atxn2, atxn2l, aup1, aurkb, bccip, brix1, bscl2, bscl2l, cbfb, ccdc61, ccdc69, cds1, cenpi, cenpk, cenpo, cenpp, cenpt, cenpw, cenpx,
cep135, cep192, cep63, cetn2, cetn4, clasp2, cmlc1, cntrob, cp110, cryabb, csnk1da, csnk1db, csrp3, ddx6, ddx61, desma, dnajb6b, edc3, efl1, eif6, eral1, ewsr1a, fhod3a, fhod3b, fitm1,
fitm1l, fitm2, flii, fut8a, g3bp1, gjd6, gne, gtpbp10, haus1, haus2, haus3, haus4, haus6, hs3st1l1, itgb3bp, kif11, kif23, klf1, klhl41a, klhl41b, kntc1, lmod1a, lmod2a, lmod2b, lmod3,
lrrc39, lsm14aa, lsm14ab, lzts2a, lzts2b, malsu1, map9, mapre1a, mapre1b, mapre3a, mapre3b, mdn1, mef2aa, mef2ca, megf10, mrm2, mterf4, mtg1, mybpc2a, mybpc2b, mybpha, myh7, mylk3, myo18aa, myo18b,
myom1a, myom1b, myom2a, myot, myoz1b, mzt1, naca, nasp, ndc80, neb, nip7, nop53, nrap, oip5, orai1b, patl1, patl2, pgm5, plecb, plk4, poc1b, popdc1, ppp2r1ba, ppp2r3a, prox1a,
qki2, qkia, qkib, rab11fip5a, rab11fip5b, rbm14b, rnf213a, rps28, rpsa, rttn, sass6, sbds, septin15, si:ch211-11n16.2, si:ch211-140l13.3, si:ch211-161h7.4, si:dkey-243i1.1, smo, smyd1a, spice1, srpk3, stil, styxl2, tango2, tcap,
tdrd6a, tln1, tnni2a.4, tnnt3a, tnnt3b, tpm3, tpx2, ttn.1, tubgcp3, ubap2l, unc45b, vcp, wrap73, ythdf2, zfyve1, znf207a, znf207b, znf574

Identifier: GO:0140694
Synonyms: non-membrane-bounded organelle assembly; non-membrane-bounded organelle formation; non-membrane-enclosed organelle assembly; non-membrane-enclosed organelle formation
Parent terms: is a organelle assembly
Child terms with annotated genes: myofibril assembly (66); P-body assembly (7); cytoplasmic stress granule assembly (9); ribosome assembly (16); spindle assembly (37); kinetochore assembly (12); centriole assembly (14); lipid droplet formation (10); terminal web assembly (2); P granule assembly (1)
